MAPK8 (mitogen-activated protein kinase 8)
Homo sapiens, KEA3, PTMsigDB library

Content: substrates from PTMsigDB

Substrates (70):
- AIMP1 (aminoacyl tRNA synthetase complex interacting multifunctional protein 1)
- APLP2 (amyloid beta precursor like protein 2)
- APP (amyloid beta precursor protein)
- AR (androgen receptor)
- ARHGAP8 (Rho GTPase activating protein 8)
- ATF2 (activating transcription factor 2)
- ATN1 (atrophin 1)
- BCL2 (BCL2 apoptosis regulator)
- BCL2L1 (BCL2 like 1)
- BCL2L11 (BCL2 like 11)
- BID (BH3 interacting domain death agonist)
- BMF (Bcl2 modifying factor)
- CDC25B (cell division cycle 25B)
- CDC25C (cell division cycle 25C)
- CDK4 (cyclin dependent kinase 4)
- CDKN1A (cyclin dependent kinase inhibitor 1A)
- CDT1 (chromatin licensing and DNA replication factor 1)
- CTBP1 (C-terminal binding protein 1)
- CTNNB1 (catenin beta 1)
- DCP1A (decapping mRNA 1A)
- DGCR8 (DGCR8 microprocessor complex subunit)
- DIABLO (diablo IAP-binding mitochondrial protein)
- EEF1A2 (eukaryotic translation elongation factor 1 alpha 2)
- EIF4ENIF1 (eukaryotic translation initiation factor 4E nuclear import factor 1)
- ELF4 (E74 like ETS transcription factor 4)
- FOXO3 (forkhead box O3)
- FOXO4 (forkhead box O4)
- GRB7 (growth factor receptor bound protein 7)
- HNRNPK (heterogeneous nuclear ribonucleoprotein K)
- IRF3 (interferon regulatory factor 3)
- IRS1 (insulin receptor substrate 1)
- JUN (Jun proto-oncogene, AP-1 transcription factor subunit)
- JUNB (JunB proto-oncogene, AP-1 transcription factor subunit)
- JUND (JunD proto-oncogene, AP-1 transcription factor subunit)
- KRT8 (keratin 8)
- LAT (linker for activation of T cells)
- MAPK8IP1 (mitogen-activated protein kinase 8 interacting protein 1)
- MAPT (microtubule associated protein tau)
- MARCKS (myristoylated alanine rich protein kinase C substrate)
- MCL1 (MCL1 apoptosis regulator, BCL2 family member)
- MYC (MYC proto-oncogene, bHLH transcription factor)
- NCOA3 (nuclear receptor coactivator 3)
- NEIL1 (nei like DNA glycosylase 1)
- NFATC1 (nuclear factor of activated T cells 1)
- NFATC4 (nuclear factor of activated T cells 4)
- NFE2 (nuclear factor, erythroid 2)
- NLRP3 (NLR family pyrin domain containing 3)
- NR3C1 (nuclear receptor subfamily 3 group C member 1)
- NR4A1 (nuclear receptor subfamily 4 group A member 1)
- PKM (pyruvate kinase M1/2)
- PPARG (peroxisome proliferator activated receptor gamma)
- PXN (paxillin)
- RARA (retinoic acid receptor alpha)
- RPTOR (regulatory associated protein of MTOR complex 1)
- RUNX2 (RUNX family transcription factor 2)
- RXRA (retinoid X receptor alpha)
- SFN (stratifin)
- SIRT1 (sirtuin 1)
- SIRT6 (sirtuin 6)
- SND1 (staphylococcal nuclease and tudor domain containing 1)
- SP1 (Sp1 transcription factor)
- SREBF1 (sterol regulatory element binding transcription factor 1)
- STAT3 (signal transducer and activator of transcription 3)
- STAT6 (signal transducer and activator of transcription 6)
- STK4 (serine/threonine kinase 4)
- SYT4 (synaptotagmin 4)
- TP53 (tumor protein p53)
- TWIST1 (twist family bHLH transcription factor 1)
- YWHAB (tyrosine 3-monooxygenase/tryptophan 5-monooxygenase activation protein beta)
- YWHAZ (tyrosine 3-monooxygenase/tryptophan 5-monooxygenase activation protein zeta)
